# Schizophrenia

Organism: Homo sapiens
Source: Harmonizome dataset GWAS Catalog SNP-Phenotype Associations
Set type: phenotype
Association: gene-phenotype associations by manual GWAS curation
Measurement: genetic association by data aggregation from genome-wide association and other genetic association studies

A psychotic disorder that is characterized by a disintegration of thought processes and of emotional responsiveness. (Human Disease Ontology, DOID_5419)

Genes (66):
- TRIM26 (tripartite motif containing 26)
- MAD1L1 (mitotic arrest deficient 1 like 1)
- CACNA1C (calcium voltage-gated channel subunit alpha1 C)
- TSPAN18 (tetraspanin 18)
- MIR137HG (MIR137 host gene)
- LSM1 (LSM1 homolog, mRNA degradation associated)
- CACNB2 (calcium voltage-gated channel auxiliary subunit beta 2)
- NOTCH4 (notch receptor 4)
- TSNARE1 (t-SNARE domain containing 1)
- TCF4 (transcription factor 4)
- NT5C2 (5'-nucleotidase, cytosolic II)
- HHAT (hedgehog acyltransferase)
- QPCT (glutaminyl-peptide cyclotransferase)
- SLCO6A1 (solute carrier organic anion transporter family member 6A1)
- ITIH3 (inter-alpha-trypsin inhibitor heavy chain 3)
- FTCDNL1 (formiminotransferase cyclodeaminase N-terminal like)
- ZEB2 (zinc finger E-box binding homeobox 2)
- MPC2 (mitochondrial pyruvate carrier 2)
- CNNM2 (cyclin and CBS domain divalent metal cation transport mediator 2)
- NGEF (neuronal guanine nucleotide exchange factor)
- CSMD1 (CUB and Sushi multiple domains 1)
- MTRFR (mitochondrial translation release factor in rescue)
- SDCCAG8 (SHH signaling and ciliogenesis regulator SDCCAG8)
- RENBP (renin binding protein)
- ZSWIM6 (zinc finger SWIM-type containing 6)
- SMIM15-AS1 (SMIM15 antisense RNA 1)
- ITIH4 (inter-alpha-trypsin inhibitor heavy chain 4)
- AGAP1 (ArfGAP with GTPase domain, ankyrin repeat and PH domain 1)
- LOC101928882
- CEACAM21 (CEA cell adhesion molecule 21)
- PIK3C2A (phosphatidylinositol-4-phosphate 3-kinase catalytic subunit type 2 alpha)
- BRD1 (bromodomain containing 1)
- ZNF804A (zinc finger protein 804A)
- VRK2 (VRK serine/threonine kinase 2)
- POM121L2 (POM121 transmembrane nucleoporin like 2)
- FEZ1 (fasciculation and elongation protein zeta 1)
- ANK3 (ankyrin 3)
- SNX29 (sorting nexin 29)
- RELN (reelin)
- STT3A (STT3 oligosaccharyltransferase complex catalytic subunit A)
- CCDC60 (coiled-coil domain containing 60)
- CDH13 (cadherin 13)
- PTPRG (protein tyrosine phosphatase receptor type G)
- CALN1 (calneuron 1)
- AGBL1 (AGBL carboxypeptidase 1)
- PLAA (phospholipase A2 activating protein)
- CLC (Charcot-Leyden crystal galectin)
- PLCB2 (phospholipase C beta 2)
- RERE (arginine-glutamic acid dipeptide repeats)
- ACSM1 (acyl-CoA synthetase medium chain family member 1)
- LINC01255 (long independently transcribed non-coding RNA 1255)
- MSRA (methionine sulfoxide reductase A)
- PRRC2A (proline rich coiled-coil 2A)
- PPFIA2 (PPFI scaffold protein A2)
- NKAIN2 (sodium/potassium transporting ATPase interacting 2)
- RORA (RAR related orphan receptor A)
- ARHGAP31 (Rho GTPase activating protein 31)
- BMAL1 (basic helix-loop-helix ARNT like 1)
- FBXO11 (F-box protein 11)
- CNTNAP5 (contactin associated protein family member 5)
- SHISA9 (shisa family member 9)
- TENM3 (teneurin transmembrane protein 3)
- TMTC1 (transmembrane O-mannosyltransferase targeting cadherins 1)
- KIF26B (kinesin family member 26B)
- NLRC5 (NLR family CARD domain containing 5)
- ZFYVE28 (zinc finger FYVE-type containing 28)

Link: https://www.ebi.ac.uk/gwas/search?query=Schizophrenia
